Set: ganglion cell layer
Species: Homo sapiens
Database: Harmonizome dataset TISSUES Text-mining Tissue Protein Expression Evidence Scores
Description: The innermost nuclear layer of the retina. (BRENDA Tissue and Enzyme Source Ontology, BTO_0003398)
Set type: tissue
Association: protein-tissue associations from automated text-mining of biomedical literature
Measurement: association by text-mining

Genes (641):
OPN4, POU4F2, ATOH7, POU4F1, BDNF, CNTF, THY1, TECTA, CASP3, RHO, EFNA2, CHAT, NTF4, EPHB1, CALB2, POU4F3, GFAP, OPA1, CALB1, OPTN, DNTT, ISL1, EFNA5, PVALB, MYOC,
RCVRN, NGF, PAX6, GAP43, TH, BAX, NTF3, ISL2, OCM2, OCM, ZIC2, CERKL, TMEM126A, RBPMS, EPHA3, FOS, JUN, SIGMAR1, VSX2, AIF1, SRBD1, NGFR, ROBO2, TSPO, SLC1A3,
NTN1, GDNF, GLUL, RTN4, DSCAM, ADCYAP1, CRX, VAX2, FGF2, MOG, SHH, NDP, EPHB2, NGB, OPA3, EPHB3, AKT1, SACS, GJD2, EFNB2, NEFM, RBFOX3, NEFH, TAC1, OLFM1,
REEP6, CCNDBP1, CHRNA4, OPN5, MAP2, GAD2, CDH2, RTN4R, CDH6, GRIA4, SNX11, CTBP2, RLBP1, MAG, SST, BCL2L1, CACNA1F, SEMA3A, EDA, CRY2, TAMALIN, GNAT1, OMG, ISLR2, CAST,
ATF3, EPHA4, EPHA5, NRL, KCNC2, RPE65, ANXA5, LINGO1, AQP4, DOCK3, NRN1, NES, GPNMB, SNCG, MBP, AADAT, GEM, CASP2, TSHZ2, MAP1B, NUMBL, SLC17A7, STAT3, P2RX7, SOD2,
EFNB1, SEMA3D, SLC6A1, CNTN2, SYP, SEMA3E, PNMA2, OPN1SW, ASB10, CASP9, GLB1, RAX, FGF1, GRIA2, GRIA1, PLXNA1, SLC24A1, EPHA6, ADCY8, OPN1MW2, OLFM2, NRCAM, OPN1MW, INA, SPRR1A,
CRYBB2, PRPH2, MAP3K5, FOXN4, SUCNR1, TFAP2D, CRY1, LYPD2, LRIT3, PSIP1, NYX, AFAP1, ROCK2, MAPT, GRIN2B, IGF1, BARHL2, GJC1, AIFM1, CREB1, EDN1, NUFIP2, EI24, PAX2, NMNAT1,
CDH4, HMOX1, VEGFA, DTNA, CRYBA1, MAPK8, NEO1, WDR36, RBP3, PCDH11Y, MAP4, CDK5, NCAN, TXN2, CNR1, PCDH11X, RAB11FIP4, TAP1, KYAT1, SYN1, CASP8, ZBED4, CYCS, OTX2, PPP1R13B,
ONECUT2, ADCY1, TMEM182, CPNE8, NEUROD1, MFN2, VSX1, AANAT, GRIN2A, CDH7, EIF2AK3, NEUROG2, NPY, TBX5, NGEF, DNAAF10, PLXNA4, SNAP25, NRP1, MFN1, WFS1, RICTOR, EIF4G2, SEMA5A, TP53,
LAMA2, GPHN, PLEKHB1, KCNC1, TYR, CYP26C1, GDF5, RIPK3, CDH19, FOXD2, SOCS3, PDE6B, CAMK2A, NCAM1, RFTN1, RGR, KCNJ10, FEM1C, SCN8A, H3-4, CALM2, OPTC, GNAT2, TNFRSF19, DYNLL2,
RABL2B, RABL2A, CEND1, PCDH17, ATG4B, RIT2, EPOR, ACHE, PTEN, DAO, DISP3, TXNIP, ISLR, SDF4, CALM3, CALM1, FGFR4, GAD1, SEMA3C, ACTB, CRYBB3, HS6ST1, SLC17A6, SLC1A2, LHX2,
TXN, DNM1L, CRYGS, CLCF1, CNTN1, TNR, ACTG1, RBPMS2, MMP9, MNX1, PRNP, SDK2, PROX1, NR2E3, PSME3, FGFR1, ROBO1, ENO2, KYAT3, KCNA6, CARD17P, CNTFR, TNF, JAK2, TNC,
SAG, SYNPR, SYNRG, NEFL, ACKR1, BIRC6, BBS4, ADORA1, BCL2L11, NOS3, PRDM8, PLXNA3, NEUROD4, STMN4, ROCK1, PTPN11, NOTCH1, RELN, HS6ST3, HSPA1A, GRM6, HSPA4, SEMA5B, UNC5A, IMPG2,
NFE2L2, STX1A, TULP3, SIX3, BEX1, DLG4, IMPG1, MAPK1, TRPC6, JAKMIP1, SH3PXD2B, SLC1A7, SRR, DXO, RS1, KCNA1, NARF, ACAD9, DDIT3, TRPV1, DCC, HCN4, ASCL1, ELAVL3, TUB,
TAF1L, PRKRA, VSNL1, GRM2, MTOR, SCN2A, DES, GABBR1, PTPRZ1, TUBA1A, NTN4, TFAM, PDZRN3, CRYAB, FZD4, HMGN3, PANX1, CDH8, OLFM3, SIRT1, CALCR, ROCK1P1, FREM3, PSMB5, GRIA3,
CDH20, TNFRSF1A, CABP5, MATN3, RGMA, GRK1, DKK1, GRM1, PTPRD, NLGN2, SLC1A1, GNA14, SHC3, PTPN12, PYDC1, FOXG1, FGFR2, CHAC1, GJA1, NMNAT3, FAAH, ENTPD5, CRTC3, ACADM, BCLAF1,
GRIN3A, DUX4L4, DUX4L9, RDH5, NRTN, TNS1, PTF1A, CHRNA6, PARP1, HNRNPR, ABCA4, ADAMTS10, NLRP1, SCRT1, CERK, KLF10, SPINK2, DECR1, HJV, SLC17A8, DSCAML1, GRIK1, PCDH19, PADI2, APAF1,
MGARP, NOS1, NPS, CPEB3, CD68, CCT3, POLR2G, EFNA3, C1QB, KEAP1, VRK2, XPOT, TSPAN10, ROBO3, RASSF3, PCDH18, CNGA3, EDEM1, SDK1, GRIN2D, PARL, PLXNB3, ABAT, GADD45B, CDH9,
COL15A1, OPN3, RRH, ALCAM, CORO1B, EPO, GRM8, SIX6, CNIH2, GUCY2C, COX8A, SARM1, CD44, NUPR1, NPR1, EDN2, OCLN, GDF11, CLRN1, SLC6A17, PIK3R1, LHX3, RAB8A, PCNA, GAPDH,
ERC2, UNC5B, GRIN2C, EFEMP1, ESRRB, MRAP, TRPV4, CDK10, LHX4, NTS, ADNP, ATG5, FLT1, COCH, TSPAN12, RIPK1, FGFR3, FLOT2, EFNB3, MECOM, BHLHE22, MSRB2, BHLHE23, CCK, NLRP3,
RAB12, PDE6A, PTBP3, MAPK3, VAX1, LMTK2, EPHA7, ARL13B, MKX, TAF1, CYP26A1, CNTNAP1, GPC6, VIP, DNM2, ELAVL2, SPG7, PCSK2, AGTR1, SOX14, MT1B, PNMT, ELL, PMM1, PARG,
FUT4, TAX1BP1, PRDX6, CAPS, DLG3, HSF2, SLC24A4, FBXO11, PLXNB1, AQP9, CCND1, CHRNB2, TNPO1, PTCH1, CDH11, C1QC, SMOC1, XIAP, ITGAV, GRIN1, DGKQ, RAC3, PDGFB, TYRP1, TIMM8A,
RAC1, OXSM, H3-7, RAI14, MSMO1, IL6, KLF4, H3-3A, H3-3B, NCKAP1, HSF1, BNIP3, RACK1, CFAP410, NDUFA1, IRX5, POU6F2, NFASC, TMEM11, FGF9, CSAD, GPM6A, BMP4, LIN7C, CSPG5,
RBMS1, FDFT1, CAPN2, C1S, CPE, FCGRT, CCN1, DNASE1, GCH1, ATF4, CFH, CAMK2G, PLAU, SLC8A1, MKI67, FREM2, AQP12A, FAM131C, SNW1, SEMA6D, SP8, MGP, CASP6, RGS7BP, HDAC3,
HSPA8, PIP5K1C, LRP2, FBXO42, NOG, SLC24A3, FREM1, RESP18, NBAS, SLCO6A1, MLEC, PEBP4, LCN2, GMDS, MSTO1, FZR1, NRG1, MARCHF7, KCNH5, BOK, SEMA4D, PTGFR, FN1, STK24, LIMK1,
COL9A3, FGF8, FBXO5, CLN3, CDC42, CNTN4, FUCA2, STMN2, AQP7, DPYSL2, NRXN3, BAD, MYO6, BBC3, CRYGD, LUM
